octopaminergic VPM5 neuron
Drosophila melanogaster, Alliance of Genome Resources curated wild-type expression

Octopaminergic neuron of the VM cluster, whose cell body is located posterior to that of OA-VPM3, and slightly lateral, in the labial segment of the adult brain. It bifurcates ventrally to the esophagus to innervate both the ipsi- and, sparsely, contralateral antennal lobe. A single neurite from the contralateral branch joins the inner antennocerebral tract to innervate the calyx of the mushroom body and the lateral horn (Busch et al., 2009, Busch and Tanimoto, 2010). There is one neuron of this type in each hemisphere.

Identifier: FBbt:00110153
Synonyms: OA-VPM5; ventral paired median octopaminergic neuron 5
Parent terms: is a adult mushroom body modulatory input neuron; is a mushroom body octopaminergic neuron; is a adult lateral horn input neuron; is a adult labial octopaminergic VM neuron; is a adult octopaminergic subesophageal VPM neuron

Genes expressed here (1):
- Tdc2 (Tyrosine decarboxylase 2): (adult stage, in situ reporter) PMID:23103875
